# dystonia

Organism: Homo sapiens
Source: Harmonizome dataset HPO Gene-Disease Associations
Set type: phenotype
Association: gene-phenotype associations by mapping disease genes to disease phenotypes
Measurement: association by data aggregation

Genes (147):
- SPR (sepiapterin reductase)
- ATM (ATM serine/threonine kinase)
- SLC20A2 (solute carrier family 20 member 2)
- KCNQ2 (potassium voltage-gated channel subfamily Q member 2)
- MECP2 (methyl-CpG binding protein 2)
- QDPR (quinoid dihydropteridine reductase)
- NDUFA9 (NADH:ubiquinone oxidoreductase subunit A9)
- RNASEH2C (ribonuclease H2 subunit C)
- FA2H (fatty acid 2-hydroxylase)
- SURF1 (SURF1 cytochrome c oxidase assembly factor)
- CACNA1A (calcium voltage-gated channel subunit alpha1 A)
- NUP62 (nucleoporin 62)
- WDR45 (WD repeat domain 45)
- SUCLA2 (succinate-CoA ligase ADP-forming subunit beta)
- SETX (senataxin)
- PINK1 (PTEN induced kinase 1)
- SLC2A1 (solute carrier family 2 member 1)
- PSEN1 (presenilin 1)
- JPH3 (junctophilin 3)
- ARSA (arylsulfatase A)
- BCAP31 (B cell receptor associated protein 31)
- ATXN3 (ataxin 3)
- PPP2R2B (protein phosphatase 2 regulatory subunit Bbeta)
- DRD2 (dopamine receptor D2)
- PRKN (parkin RBR E3 ubiquitin protein ligase)
- FBXO7 (F-box protein 7)
- FTL (ferritin light chain)
- NDUFAF6 (NADH:ubiquinone oxidoreductase complex assembly factor 6)
- VPS37A (VPS37A subunit of ESCRT-I)
- NDUFS4 (NADH:ubiquinone oxidoreductase subunit S4)
- BCS1L (BCS1 ubiquinol-cytochrome c reductase complex chaperone)
- CTC1 (CST telomere replication complex component 1)
- UPB1 (beta-ureidopropionase 1)
- COX10 (cytochrome c oxidase assembly factor heme A:farnesyltransferase COX10)
- GNAO1 (G protein subunit alpha o1)
- DLD (dihydrolipoamide dehydrogenase)
- CP (ceruloplasmin)
- AUH (AU RNA binding methylglutaconyl-CoA hydratase)
- TSFM (Ts translation elongation factor, mitochondrial)
- ZC4H2 (zinc finger C4H2-type containing)
- AFG3L2 (AFG3 like matrix AAA peptidase subunit 2)
- PLP1 (proteolipid protein 1)
- SCP2 (sterol carrier protein 2)
- PTS (6-pyruvoyltetrahydropterin synthase)
- GCH1 (GTP cyclohydrolase 1)
- RNASET2 (ribonuclease T2)
- TBC1D24 (TBC1 domain family member 24)
- AP4B1 (adaptor related protein complex 4 subunit beta 1)
- MAPT (microtubule associated protein tau)
- PARK7 (Parkinsonism associated deglycase)
- TIMM8A (translocase of inner mitochondrial membrane 8A)
- MMADHC (metabolism of cobalamin associated D)
- SYNGAP1 (synaptic Ras GTPase activating protein 1)
- PCCA (propionyl-CoA carboxylase subunit alpha)
- TOR1A (torsin family 1 member A)
- PNKD (PNKD metallo-beta-lactamase domain containing)
- NDUFAF2 (NADH:ubiquinone oxidoreductase complex assembly factor 2)
- RNASEH2A (ribonuclease H2 subunit A)
- THAP1 (THAP domain containing 1)
- COLEC11 (collectin subfamily member 11)
- TBP (TATA-box binding protein)
- HPRT1 (hypoxanthine phosphoribosyltransferase 1)
- ATP1A2 (ATPase Na+/K+ transporting subunit alpha 2)
- PNPT1 (polyribonucleotide nucleotidyltransferase 1)
- COL4A1 (collagen type IV alpha 1 chain)
- COL6A2 (collagen type VI alpha 2 chain)
- VPS13A (vacuolar protein sorting 13 homolog A)
- UQCRQ (ubiquinol-cytochrome c reductase complex III subunit VII)
- MT-ND6 (mitochondrially encoded NADH dehydrogenase 6)
- ACOX1 (acyl-CoA oxidase 1)
- SDHA (succinate dehydrogenase complex flavoprotein subunit A)
- MTO1 (mitochondrial tRNA translation optimization 1)
- GLB1 (galactosidase beta 1)
- TPK1 (thiamin pyrophosphokinase 1)
- CHMP2B (charged multivesicular body protein 2B)
- TREX1 (three prime repair exonuclease 1)
- COL6A3 (collagen type VI alpha 3 chain)
- PCCB (propionyl-CoA carboxylase subunit beta)
- ZNF592 (zinc finger protein 592)
- TAF1 (TATA-box binding protein associated factor 1)
- SDHAF1 (succinate dehydrogenase complex assembly factor 1)
- ATP1A3 (ATPase Na+/K+ transporting subunit alpha 3)
- TH (tyrosine hydroxylase)
- ATP7B (ATPase copper transporting beta)
- MPV17 (mitochondrial inner membrane protein MPV17)
- NPC1 (NPC intracellular cholesterol transporter 1)
- PDHA1 (pyruvate dehydrogenase E1 subunit alpha 1)
- ARX (aristaless related homeobox)
- SLC30A10 (solute carrier family 30 member 10)
- NKX2-1 (NK2 homeobox 1)
- ATP13A2 (ATPase cation transporting 13A2)
- NDUFS7 (NADH:ubiquinone oxidoreductase core subunit S7)
- ANO3 (anoctamin 3)
- NDUFS8 (NADH:ubiquinone oxidoreductase core subunit S8)
- PLA2G6 (phospholipase A2 group VI)
- PRKRA (protein activator of interferon induced protein kinase EIF2AK2)
- NDUFA12 (NADH:ubiquinone oxidoreductase subunit A12)
- TUBB4A (tubulin beta 4A class IVa)
- NDUFA10 (NADH:ubiquinone oxidoreductase subunit A10)
- VCP (valosin containing protein)
- ADCY5 (adenylate cyclase 5)
- DNAJC6 (DnaJ heat shock protein family (Hsp40) member C6)
- SYNJ1 (synaptojanin 1)
- VAMP1 (vesicle associated membrane protein 1)
- SLC6A8 (solute carrier family 6 member 8)
- B4GALNT1 (beta-1,4-N-acetyl-galactosaminyltransferase 1)
- EARS2 (glutamyl-tRNA synthetase 2, mitochondrial)
- SUOX (sulfite oxidase)
- TRAPPC11 (trafficking protein particle complex subunit 11)
- MARS2 (methionyl-tRNA synthetase 2, mitochondrial)
- ACTB (actin beta)
- TSEN34 (tRNA splicing endonuclease subunit 34)
- NPC2 (NPC intracellular cholesterol transporter 2)
- TPI1 (triosephosphate isomerase 1)
- GCDH (glutaryl-CoA dehydrogenase)
- DLAT (dihydrolipoamide S-acetyltransferase)
- TRPV4 (transient receptor potential cation channel subfamily V member 4)
- PDHX (pyruvate dehydrogenase complex component X)
- TGM6 (transglutaminase 6)
- PRRT2 (proline rich transmembrane protein 2)
- SLC6A3 (solute carrier family 6 member 3)
- SGCE (sarcoglycan epsilon)
- COX15 (cytochrome c oxidase assembly factor COX15)
- GNAL (G protein subunit alpha L)
- NDUFS3 (NADH:ubiquinone oxidoreductase core subunit S3)
- FOXG1 (forkhead box G1)
- GJC2 (gap junction protein gamma 2)
- SLC19A3 (solute carrier family 19 member 3)
- TTC19 (tetratricopeptide repeat domain 19)
- C19orf12 (chromosome 19 open reading frame 12)
- MCOLN1 (mucolipin TRP cation channel 1)
- SERAC1 (serine active site containing 1)
- PRKCG (protein kinase C gamma)
- BSCL2 (BSCL2 lipid droplet biogenesis associated, seipin)
- MRE11 (MRE11 double strand break repair nuclease)
- NDUFA2 (NADH:ubiquinone oxidoreductase subunit A2)
- DDC (dopa decarboxylase)
- MAT1A (methionine adenosyltransferase 1A)
- COL6A1 (collagen type VI alpha 1 chain)
- FOXRED1 (FAD dependent oxidoreductase domain containing 1)
- PANK2 (pantothenate kinase 2)
- COASY (Coenzyme A synthase)
- IFIH1 (interferon induced with helicase C domain 1)
- FBXL4 (F-box and leucine rich repeat protein 4)
- APTX (aprataxin)
- DCAF17 (DDB1 and CUL4 associated factor 17)
- AARS2 (alanyl-tRNA synthetase 2, mitochondrial)

Link: http://compbio.charite.de/hpoweb/showterm?id=HP:0001332
